Transcription factor: ZNF814 (zinc finger protein 814)
Species: Homo sapiens
Database: DoRothEA, low-confidence levels D and E
Confidence scale: A (highest, curated) to E (lowest, predicted from motifs or co-expression)

Confidence E, positive mode of regulation (309):
AARS2, ABCD4, ACAD10, ACIN1, ACSBG1, ACSF3, ACY1, ADCY10, ADPGK, AGAP4, AGAP6, AGER, ALG13, ANAPC7, ANKHD1-EIF4EBP3, ANKS3, ANKZF1, AP1G2, AP4B1, APTX, ARL6IP4, ASB3, ATAT1, ATF7IP2, ATG16L2,
ATP6V1C2, ATP6V1E1, ATXN3, ATXN7L2, BCO2, BGLAP, BMP8A, BNIPL, BRICD5, C1QTNF6, C2orf68, C3orf62, C6orf163, C8G, C8orf76, CAPN3, CAPS, CATSPERH, CCDC159, CCNA2, CDCA3, CDK10, CDK11A, CDK5RAP3, CDRT4,
CENPT, CEP43, CFAP298, CFAP44, CFAP92, CHKB, CHMP4A, CLK2, CLK3, CNPY2, COG7, COPS7B, COQ4, COX19, CPT1B, CRAMP1, CRIP3, CRYGS, CSAD, CUL9, CYP2D6, DAZAP1, DDTL, DDX39B, DDX55,
DDX56, DENND6B, DFFB, DIP2A, DMAP1, DNA2, DNAAF11, DNAH14, DNAH17, DNASE1, DNASE1L2, DPH7, DRC2, DZANK1, ECHDC2, EIF2B5, ELMOD3, EP400P1, EPCIP, ERCC5, FAM111A, FAM186A, FAM193B, FAM227A, FBF1,
FCSK, FUT2, GARIN1A, GCNA, GGA3, GPS2, GRIPAP1, GRM6, GSDMB, HARS2, HDAC10, HERC4, HINFP, HSF4, HYPK, IKBKB, IQCB1, IRF3, IRF9, IRGQ, JMJD7-PLA2G4B, KAT2A, KCNJ14, KHDC4, KLHDC4,
LAMP2, LEAP2, LIME1, LMLN, LRRC37A2, LRRC37A3, LRRC69, LTO1, LUC7L, LUC7L3, LYG1, MAMDC4, MARCHF9, MARK3, MDM4, MEF2B, METTL17, METTL3, MISFA, MOV10, MRPL53, MRPS25, MRPS5, MSANTD2, MSS51,
MTG1, MTRF1, MUTYH, MYO18A, MZF1, NADSYN1, NAIP, NAT9, NDUFS4, NEIL1, NEK5, NOL12, NPIPA1, NPIPB11, NPIPB3, NPIPB4, NPIPB5, NRF1, NSUN6, OFD1, ORC6, PABPC1L, PABPN1, PCED1A, PCGF3,
PIDD1, PINK1, PLGLB1, PNN, POLR2J3, PPP1R37, PPP1R3E, PROCA1, PROX2, PSME3IP1, PTCD3, PWWP2A, QRICH2, RABL2B, RAD52, RAD54B, RBM10, RBM39, RBM6, RFPL3S, RHBDL1, RHD, RHOA, SEC31B, SEC61A2,
SETD4, SFI1, SGSM3, SHOC1, SLC13A4, SLC25A37, SLC35E2B, SLX4IP, SPDYA, SPRN, SPTBN5, SRGAP3, SRRM5, SRSF6, SS18L1, ST20, STX16, SUGP2, SULT1A3, SUPT7L, SYMPK, SYNE4, TBC1D3B, TCHP, TEN1-CDK3,
TEX22, TFAP2E, THEM4, THOC1, TIGD1, TMBIM6, TMEM120B, TMEM138, TMEM170A, TMEM81, TMEM86B, TRIM27, TRIM52, TRIM72, TRMU, TSEN54, TSGA10, TUBGCP4, TVP23A, UBAP1L, UBE2G2, VARS2, VN1R1, VPS53, WBP2NL,
WDR27, WRAP73, XPNPEP3, XRCC3, XRCC6, YJEFN3, ZBTB48, ZBTB8B, ZC3H8, ZFYVE19, ZGLP1, ZKSCAN1, ZMIZ2, ZMYM6, ZNF121, ZNF124, ZNF133, ZNF141, ZNF154, ZNF195, ZNF202, ZNF207, ZNF211, ZNF224, ZNF26,
ZNF274, ZNF276, ZNF284, ZNF296, ZNF417, ZNF418, ZNF431, ZNF44, ZNF493, ZNF506, ZNF544, ZNF547, ZNF551, ZNF577, ZNF586, ZNF587, ZNF587B, ZNF605, ZNF667, ZNF671, ZNF692, ZNF700, ZNF761, ZNF776, ZNF780B,
ZNF785, ZNF789, ZNF793, ZNF841, ZNF862, ZNF875, ZNF90, ZNF91, ZSCAN9
